Organism: Drosophila melanogaster
Source: Alliance of Genome Resources disease annotations
Evidence codes: IEA electronic annotation

Associated genes (2):
- CenG1A (Centaurin gamma 1A): implicated via orthology, IEA based on agap1 (Dre)
- hts (hu li tai shao): implicated, CEA (P{PZ}hts<01103>) PMID:23836506; CEA (P{KK101849}unspecified) PMID:23836506; CEA (P{GD14187}unspecified) PMID:23836506; 1 more

Further genes annotated to more specific terms (5):
CG11975, Gad1, Kank, PQBP1, Sec31

Disease: cerebral palsy
A brain disease that is caused by damage to the motor control centers of the developing brain during pregnancy, during childbirth or after birth, which affects muscle movement and balance.
Identifier: DOID:1969
Synonyms: congenital cerebral palsy; CP; infantile cerebral palsy
Parent terms: is a Chronic Brain Damage
Child terms with annotated genes: spastic cerebral palsy (5); Renpenning syndrome (1)
